Organism: Homo sapiens
Source: DSigDB
Evidence: approved drug, ChEMBL activity

Targets (2):
- ABCB1 (ATP binding cassette subfamily B member 1)
- OPRM1 (opioid receptor mu 1)

Compound: morphine
